Organism: Xenopus laevis
Source: Alliance of Genome Resources disease annotations
Evidence codes: IEA electronic annotation

Associated genes (2):
- pomgnt1.L (protein O-linked mannose N-acetylglucosaminyltransferase 1 (beta 1,2-) L homeolog): implicated via orthology, IEA based on POMGNT1 (Hsa)
- pomgnt1.S (protein O-linked mannose N-acetylglucosaminyltransferase 1 (beta 1,2-) S homeolog): implicated via orthology, IEA based on POMGNT1 (Hsa)

Disease: muscular dystrophy-dystroglycanopathy type B3
A muscular dystrophy-dystroglycanopathy type B that has material basis in homozygous or compound heterozygous mutation in the POMGNT1 gene on chromosome 1p34.1.
Identifier: DOID:0112378
Synonyms: congenital muscular dystrophy-dystroglycanopathy with impaired intellectual development, type B3; congenital muscular dystrophy, POMGNT1-related; MDDGB3; MUSCULAR DYSTROPHY-DYSTROGLYCANOPATHY (CONGENITAL WITH INTELLECTUAL DISABILITY), TYPE B3; Muscular Dystrophy-Dystroglycanopathy (congenital with mental retardation), Type B, 3
Parent terms: is a autosomal recessive disease; is a muscular dystrophy-dystroglycanopathy type B; is a intellectual disability
